gamma-amino butyric acid metabolism disorder
Homo sapiens, DISEASES (Jensen lab), knowledge channel; confidence from 1 to 5

An amino acid metabolic disorder characterized by impairment of the GABA catabolic pathway.

Identifier: DOID:0060176
Parent terms: is a amino acid metabolic disorder
Child terms with annotated genes: GABA aminotransferase deficiency (1); succinic semialdehyde dehydrogenase deficiency (1)

Genes annotated directly (2):
- ABAT (4-aminobutyrate aminotransferase): confidence 5, MedlinePlus
- ALDH5A1 (aldehyde dehydrogenase 5 family member A1): confidence 5, MedlinePlus
